Organism: Homo sapiens
Source: Harmonizome dataset JASPAR Predicted Human Transcription Factor Targets 2025
Set type: transcription factor
Association: target gene-transcription factor associations predicted using known transcription factor binding site motifs
Measurement: association by computational motif search

Genes (2500):
H4C15, NME8, ANO7, GRIK5, RNFT2, PPAN-P2RY11, SPRING1, H3C7, SPACA5B, PABIR2, CD44, ENPP6, SLC39A13-AS1, XPNPEP2, LHFPL3, CTCFL, NEGR1, PABIR3, LINC02762, ZNF705B, STK38, NEFM, TMEM164, BAIAP2L1, FOXK1,
SIGLEC15, ZC3H4, CCNI, SHOX2, GSTA3, RYR3, EMX2, PRR20E, ALAS2, FLII, ZNF574, NANOS3, HLA-A, KCNK15, SLC7A6, COX17, CD163L1, BEND5, TESK2, DENR, SPINK13, GEMIN4, NKX2-2, TRAPPC9, NXT2,
LDLRAD3, WSB2, EGFL7, CD1C, GATAD2B, GABBR1, SCUBE3, TMEM35A, PRAME, ZNF827, PCK2, AIFM2, IGF2BP3, AZIN2, CARD11, LIF, LRIG1, KLK1, DACH1, KSR2, GAL3ST3, ANGPTL6, OR2W1, VGF, KRTAP5-11,
MEIS3, BCL11A, OR52L1, TYRO3, RAB5C, AMOT, KCNJ12, SCAF1, KALRN, ANGPTL8, MSRB2, PFKL, PROSER2, GOLGA6L1, BCL6, FDX2, UBE2L5, IQUB, NAPSA, SLITRK3, B3GNT8, OSER1, POU2AF3, MATN4, GALP,
HTR1F, MED27, CDRT15L2, BCL11B, PDE4D, AGXT2, ACKR4, HECA, TRIM26, DCD, PCDHA4, ENC1, FA2H, UCMA, MRPL13, MOGAT2, SPIC, TINAGL1, CNOT6, GDF15, GNG8, FMNL3, PPP2R5E, STON1-GTF2A1L, SLC45A4,
OR1J1, UGT3A2, GDNF, C1QTNF4, CDK12, AMACR, CLEC19A, RAD54L2, SPDYE8, CHTOP, SSH2, TG, REXO2, CASS4, ADCK5, PLEKHH3, MTX1, CENPS-CORT, MYPOP, OR1L8, ACOT8, HLA-F, CDH15, WBP11, PBX2,
ARMC3, CUEDC2, MRGPRE, SRRM5, XRCC1, BRWD3, SELENOP, BTN2A2, PLCXD1, FAM25G, VAV1, NUBP2, GPR101, KCND1, SLC12A7, XAGE1A, TYW1B, OR4C46, ULK1, HOXC6, MAB21L2, SLC17A8, NANOS2, MSS51, MAP3K15,
PAPPA, CLCF1, TIAL1, STK4, SIM2, IGFBP5, CHMP2A, SAE1, SUGP2, SNRPA, IFRD1, APCDD1, ZNF562, LGALS13, CIART, TEX9, VNN1, RIPK2, OR2T10, VDAC2, TAL1, HAT1, LRRC4B, GOT2, DDX20,
SCGB2A1, OAZ2, CACNB4, PPIAL4E, ADAMTS3, CNRIP1, AGFG2, DEFB106B, UBC, UPP2, DENND4C, STRA8, SOCS4, STMN4, OR1S2, CFAP73, PHF21A, RBL1, RAB43, ZNF521, PCGF5, VN1R4, ABCA7, LEF1, FTHL17,
MMP19, H2BC4, COG2, CNTF, BRD1, FAM221B, OR10AD1, PSMB3, GARNL3, RIMS4, CSNK2A2, S100A13, DGAT2, RIMBP2, RFX3, PKN1, NR1D2, WRAP53, ZNF609, ATP2B4, ZBTB7B, SHISA7, HDAC5, ARPC4-TTLL3, DUSP15,
NUDT21, GLMP, SULT1E1, PGPEP1, ERG, USP32, PPP6R3, CLDN19, CKS1B, RCSD1, OR5I1, ABCG4, TSLIG3A, LGALS12, SLC16A2, RPS6KC1, ZNF761, DNTTIP2, ZAP70, FOLR2, HCN3, PGAP1, ING3, CYP26C1, CDH19,
REM2, ENO2, MDGA2, CRHR1, ATXN7L2, THBS3, LITAF, RNF207, SLPI, SEMA3F, SUMO4, DBF4B, TOX, ABHD17A, TENM3, MED13, CRYZ, TYW3, DUT-AS1, NR1H4, CD200R1, HSD17B3, TEX36, MESP2, WNT9B,
PCNT, LRRC63, TPGS1, KCNAB2, SLC22A4, MAGED4, GABRP, UBE2Z, UNC5C, ANTXR1, TGIF2, GPANK1, PTPRU, OGFOD1, JPH4, GDAP1L1, SSX5, SLC38A5, COPS3, TBC1D3I, ZBTB32, PIKFYVE, PHF7, OTP, PYDC1,
VTA1, POLR2H, FMO4, HLA-DOB, DCDC2, ITPR3, TRIM54, SPATA7, CATSPER2, ECSIT, ACAP2, SETD7, NOVA1, ZFPM1, KIF7, GLTP, CNOT4, SAMD15, PIGW, HAPLN4, GOLGA6L6, GOLGA6L24, LUZP4, APOA5, NPY4R2,
SMOX, KIFC2, IFFO1, SMIM24, MAGEA3, SOS1, PPM1N, CARHSP1, MAP1S, C4BPA, NAV3, RMI2, DNALI1, CIMAP1A, EVX2, DCAF4L1, KIRREL1, SOX30, PSCA, PTPRF, TJAP1, DIAPH1, FOLR3, FAM24B, LCE7A,
OLFM4, TRIM49D2, PTRH1, MMP27, RAB6B, UNC80, HRH2, CLEC11A, RNF175, OPTC, MADD, GFRA3, VAX1, MEIS2, MPZ, RAB13, PCDH10, NRK, ST3GAL3, DEFB4B, LIX1L, HSD17B8, NTRK1, NIPAL4, NLRP4,
FGF5, ZBTB44, ASF1B, SIRPB1, MARCHF4, PAX2, HSPA8, TRIM58, PYGO2, HSPB9, SCNN1G, MAN2A2, NMRAL1, EIF4E, ABCB9, POU4F1, CHD3, NAA38, IRX5, ACTL10, NT5C1A, PILRA, MRPS26, RFX4, FAAP100,
ORMDL2, SLC1A4, LCNL1, MBD6, LDLR, CDHR3, LIMCH1, CEACAM21, ERLEC1, CACNA1C, RRP8, TTLL7, ZNF280D, LCE1F, POLR1A, EXOC2, KAT14, TGFBR1, A2M, IBA57, ZNF317, FCGR2B, TTLL9, TMEM89, TPBGL,
ERC2, SLAMF8, ZNF229, LIN9, ABTB2, PPP3R2, PDZD2, MTMR4, GTSF1L, DEPDC4, ATP5MC3, DEFB115, TTC36, E2F4, AQP12B, GABRB1, GABRA4, TMT1B, SLC38A3, PIGF, YPEL4, MYZAP, FOXF2, CTSS, CNN1,
P2RY6, RMI1, KRT82, EVI2A, SKIL, SCARF1, RSRC2, KNTC1, OR7D2, PDE8B, TCEAL1, SIRT1, KCNN1, PDCD2, POLR3F, SCARB2, C1R, ARHGEF5, HNRNPF, DCTN6, TMPRSS6, GFY, SERPINC1, TESMIN, FAM174B,
CYTH2, NECTIN2, CCR3, ALG10B, SLC71A1, COPS6, FLG2, SRP68, FGF10, PUS3, BMPR1B, SIRPG, RNF7, PRSS16, PXDN, TACC2, SEZ6L2, EML3, OR51M1, TLR4, ADAMTS5, SPANXA2, DPP8, KRTAP3-2, IL17F,
IFIT3, CASKIN2, KRI1, GRWD1, TSHZ3, R3HDM4, RPTN, SLC24A4, GH2, MPHOSPH10, MCEE, SWSAP1, CPTP, INTS11, NKD2, CD160, ATP6V0B, SH2D3C, DCX, NRSN2, GALNT8, GCNT7, CADM4, OR10H5, POLR1D,
YIPF4, P4HA1, ZYG11B, SPINK8, MKRN2, PRSS35, STPG4, SRRM4, CDX1, TNXB, WNT3, SH3BGRL, AMMECR1L, CLCA4, UST, COIL, QARS1, ACSS2, TAF1L, SMIM7, RAI14, MECP2, FAM90A14, DCBLD2, TSPYL2,
FAM90A15, FAM90A20, FAM90A5, FAM90A13, ZBED1, FAM90A3, STRADA, NPAS3, STAT5A, HMGA1, UNG, GOSR1, SMIM29, TMEM145, CD37, CRLF2, LAG3, TMEM276-ZFTRAF1, VPS53, CLN3, CNTNAP2, FZD9, SPRY2, DNAJB6, KCNT2,
ALX3, KHDC3L, BRSK1, KRT77, KIF4A, LRRC15, SLC36A3, RETNLB, TBC1D3G, NECTIN4, ELOF1, TTLL10, SENP1, SHC1, LTBR, GPATCH8, BCR, CMBL, PLAU, CPNE1, SDCBP2, CYP2F1, GALNTL6, CSE1L, LDB2,
KLHDC7B, DGKA, DMRTC1, CCDC70, MINDY1, PRUNE1, MIA3, SLCO1B1, SAGE1, SYTL4, PAGE2, CRTC1, RSL24D1, TGM7, DOK7, MTMR2, PSMD14, ZSCAN18, NUDT19, TAS1R2, NDUFC1, ZBTB43, VWC2, TIMM17A, MALSU1,
CAMKMT, PREPL, RPP14, HTD2, ANKRD40CL, SCGB1A1, MFAP5, PRR11, PHGDH, TAC3, PDE8A, MAFF, LMNA, MEX3A, TTF2, CACUL1, POC5, RBBP6, MAPRE2, MN1, MTMR11, ZP4, STRN, SLAMF7, PENK,
PHKB, SOWAHD, EPHB6, MAGED2, OR52R1, SPDL1, PGA3, DBNDD2, PTER, COX6C, CYSLTR2, GPD1, NMBR, ADCYAP1R1, SLC38A1, CLDN20, CITED1, ZNF414, IDNK, SYCP2, PTPRC, LLGL1, CYP24A1, ANP32A, CEACAM16,
LALBA, DHX34, KANK2, SUCLG2, AGBL2, PRDM7, B9D2, CALB1, CLCA1, GAP43, MARVELD1, C1QC, FBXL18, HOXC9, TAGLN2, WNT8A, ZFYVE27, STEAP2, SRGN, IL36RN, HLA-DOA, APOC3, PIP4P2, FOXE3, ELOVL3,
TSBP1, PPEF2, OR51V1, LGALS7B, SLC25A2, GSDMD, ASB10, RASGEF1B, AKAP17A, IL17RC, LIAT1, CRIPT, ZNF395, IL9R, MKS1, PHOX2A, CAMK4, GSPT2, MOBP, CT45A8, POLR2K, VEZF1, ADAMTS6, PCDHB11, AS3MT,
OR12D3, PDK2, TUBA8, CARMIL1, PARK7, GCGR, TYR, SPATC1L, MBNL3, CASP4, RGL4, IL18, PDE4C, ANKRD45, STIP1, ATF3, NCOA2, MRPL40, LTB4R2, TRIM39-RPP21, ZNF677, KRT79, MYO7A, MAP10, MAP4K5,
HOXB2, AK1, BARD1, FBXO16, RMND5B, MX1, CA14, MYOM1, EMX1, AIF1, MS4A1, SPTSSB, COL20A1, LRBA, KRABD4, AVPR1B, GJD4, PBK, MOGAT3, CDH24, IGFL3, FMNL1, S100A1, REPS2, LRRC37A3,
DGKZ, ZNF34, TMEM120B, RPS21, DBX1, PKMYT1, AARS2, MLF2, P2RY2, SV2A, AKR7A2, TRIM77, COL5A1, OR5B21, GLRA1, FAM222B, ERAL1, NR0B2, LRRC34, LRRIQ4, ATP1B1, CGB7, PAFAH1B3, HEPH, WARS2,
MARK1, OPN5, ZRANB2, RCN3, RNF5, SPATA31E1, DRC11, GGTLC2, NEDD9, ARHGAP42, DNAJB8, CYP2A6, TNS1-AS1, CHRNA5, DOCK3, LPCAT3, KRT73, CACNA1F, ARID1A, PTMS, DDX56, RPL29, RC3H1, GTF2A2, CMC4,
HNRNPC, CCL24, TDRD1, LCE2C, DNAJC5, GPR84, CHRDL2, PCDHB13, KCNH7, TMEM69, USP27X, ADAM29, NR1H3, KCNIP3, TRPC4AP, KCNAB3, FOXS1, SH3D19, PGRMC1, RUFY4, DCST2, DCST1, NTRK3, AP3S2, GNPNAT1,
NEIL1, ZNF280C, SLCO6A1, DCAF15, MRPS16, ADAM28, DCLRE1B, CLDND2, HCRTR1, ZNF281, CRB2, ZNF48, SLFN13, ATXN1, SMIM30, KRT15, LYPD4, DMRTC2, IPO8, RNF122, RUBCN, PHLPP1, MRPL37, EPG5, AVEN,
ADAMTS18, ERICH6B, LENEP, SHBG, HIF3A, TARBP2, ZNF507, KCNH8, PTGES2, RAD21, EOGT, OR2I1, PRRG3, SPNS1, EOLA1, TIA1, ADAM30, CDH17, ALPP, FAXDC2, MMP24OS, DTD1, ISL1, CROCC, UACA,
SPRED2, AGO1, CAMK2B, OR11L1, DBT, CNIH4, SIPA1L1, VAT1L, VAMP2, GMIP, SCYL2, KIAA1549, GOT1L1, GPR150, INTS4, TBX3, COLEC10, CTRC, CD320, CDC123, SLC36A2, CCPG1, PIERCE2, ABHD11, EIF2AK4,
LGALS14, DNMT3L, LRRC55, CAPN10, OR4D9, EFNA5, KRT8, CDK5, AAMP, GPR142, UNC119, VPS28, KRTAP8-1, TSEN54, RUNX3, ZNF541, ADAT3, LCOR, MED24, FCHO1, STX7, OR51E1, ARMS2, ATXN7L1, POM121L2,
GPR65, OR1N1, TMEM38A, MOSPD3, KRT12, COCH, PCDHA6, PI4KB, HSPE1-MOB4, RASSF1, SYT17, LPAR4, CENPVL1, RASAL3, ATN1, ERVK3-1, SHROOM4, AP1AR, PARP10, OR51S1, CIROZ, AXDND1, FCRL1, MAST2, DMRT2,
OR10T2, ZAN, ZNF560, SPATA31F1, CYSRT1, OR2D2, POC1B-GALNT4, LRP5, PAQR3, PTPRJ, SOD3, NQO2, SERPINH1, MYH6, NDUFC2-KCTD14, NTN1, FOXE1, PRKCA, SHLD2, ZNF428, CDH23, CDC6, PPP3CC, IFI44, CLPTM1,
GEMIN8, THOC2, TSTD1, EHF, DCAF8L2, TRIM22, RLIM, HOXA3, DDX25, GPSM1, IGF2BP2, LYRM1, DCTN5, PALB2, PRDM16, R3HCC1, ASZ1, ADAM7, KRT33A, SLC7A13, SCN1B, ACVR1, ZNRF4, ZACN, GRIP2,
KLHL14, ZNF212, CHORDC1, TMEM31, NMUR2, SELENOM, NPIPB8, CASK, STK24, EEF1AKMT3, SRGAP2B, GPR83, CSH2, CSH1, PARL, E2F6, TRAPPC6B, PARP11, TSKU, ANAPC2, NEURL2, ST6GAL1, HOOK2, KLK8, CLASP1,
CCR6, PLCD4, SLC25A35, ARPC1B, SENP8, MMAB, UGT1A7, CAPNS2, SAXO4, NCKAP1L, HOMER2, TNN, PRDX3, CACNB3, SLC4A2, MLLT1, EFCC1, ZSWIM4, NR6A1, POLRMT, CCDC50, RRAS, KCTD18, CD200, SF3B4,
PRKD2, ROM1, SDC2, SKA2, BMPR1A, ZNF384, ANKRD2, OR5M8, CLDN2, CD207, HIGD1C, B3GALT4, NPS, ARHGEF1, HOXD3, SYNPO2L, LIN7A, SLC6A14, ADGRG1, RTCB, MED12, SFTPA2, GNAT2, RELN, SMIM23,
DRAM2, MAPK1IP1L, XPO5, KCNV1, VPS13D, AKIRIN2, NIBAN2, DOK5, CYP1A1, TBC1D5, AAR2, NBPF3, KCNJ10, LDLRAD2, ZNF282, CPNE2, ZKSCAN8, NCAPG, RUVBL2, PET117, ZNF865, FBN3, DCTN1, USP37, LIPC,
ZC3H14, LCA5L, SRR, CADPS2, ATP7A, ARHGAP26, IL22RA1, BRINP3, CTSW, STX3, OR10V1, TOX4, SSR4, ADAMTS7, MAP3K13, CNIH3, ARID3C, MYH3, SPTB, ZSWIM3, PZP, OR1L1, KDM4D, MUSK, PAGE2B,
LGALS9C, DPM3, FAM156A, IQCF3, CCDC66, GANAB, FAM90A16, FAM90A9, FAM90A8, FAM90A18, LY6G6F, RPL38, TCEA3, UNC5B, SLC26A11, OR1D2, TMCO2, RASL10B, TNK2, CCDC88A, GNG14, LRCH1, PHOSPHO1, PIK3CA, TAAR2,
PALS1, COLEC11, HYLS1, IL4I1, IL37, TEX261, DOCK7, DES, TNS4, TRNT1, HERC2, HNRNPL, SEMA5B, SH3PXD2B, FBXO24, OR2S2, GLS2, TTC39A, CCDC17, LDHA, BMP1, CSF3, TBC1D7, YPEL1, EVI2B,
PARM1, CALCR, OR10AC1, GTF2B, NPPC, REDIC1, THSD8, RNF144B, BUB1B-PAK6, PLPP2, CXCR5, ENOPH1, HNRNPDL, SPDYC, KCNE5, TRPM1, ADAMTS9, NPIPB7, CFAP58, SMARCD1, UGGT1, FBXO11, CD3D, SPEG, RHPN2,
ZNF221, THRA, RANBP3, ZSCAN10, OR9Q2, FERMT1, SMIM8, LIM2, ARHGAP1, SLC25A47, TRAF4, ZNRF3, AHCYL1, EFCAB6, ZNF226, RPSA2, HINFP, ABLIM3, SYT8, RGS18, BAMBI, PLPPR3, PATE4, MARK2, GNAI2,
SLC25A15, ZDHHC14, RAB3GAP2, NRL, ARMCX6, PRSS41, MSANTD3, ECHDC2, ZFP36L2, SLC49A3, IFI27L2, AMPH, DDX4, FGF14, HOXD4, PIP5K1C, TRPC1, ZCWPW2, KLF8, WFDC13, TXN2, CPAMD8, CMTM1, ENPP5, GOLGA6L26,
TAS2R38, UTP14A, TPM4, SEMA3B, PRDM11, RIPPLY1, SLC34A1, SMIM26, CALCOCO2, SLC25A21, TGFA, RGS8, PAF1, MEX3B, ZNF154, ERICH2, POLR3C, WNT9A, TMED8, GABPB1, SPDYE18, PCDHB9, RAD51C, PIK3R3, SERPINA3,
TRAPPC8, TVP23C-CDRT4, IGLL1, UTRN, TRIM23, MINDY3, WNK3, CDC42BPB, MFAP1, SPOP, OR52K2, GPR32, CIMIP4, FXYD4, LCN12, HNF1A, CSF1, CERCAM, GDE1, EIF4G2, SRPK1, DHDDS, CCNB1IP1, KANSL2, NYAP2,
NDE1, MARF1, CHSY3, SYT9, PCDH7, TMEM71, PAOX, PXDNL, ARPIN-AP3S2, ETFDH, OR10W1, GPR26, TOR2A, SARAF, PEX2, OXCT1, CORO7-PAM16, SPAG11A, GRK3, TTC16, ABCE1, MAN2A1, SSNA1, YWHAG, SLC13A1,
LAMA4, DDRGK1, ATG14, THOP1, NUDT10, FZD2, DHDH, ICAM5, SERTAD4, PKIB, SERINC1, GSDMA, SLC9B1, NCK2, COX11, STXBP4, KCTD7, ATP8B3, REG1B, RAD54B, SMPD1, CCT4, ETV1, GNG5, ZNF66,
THAP12, ADSS2, ETFB, MZT2B, TAF9B, CIBAR2, DEFB129, TAS2R39, RAB33B, GFRA4, GIPR, LNX2, WASL-DT, CRYBB3, SLIT3, VPS25, FEZF2, CTNS, SHPK, GAB4, POLR2I, BRS3, CDCA5, ZFPL1, FOXD4L1,
FAT3, TRIM71, GBA1, BBS2, TMEM232, COMMD9, RBM20, PTGR1, PTPN6, HTR3D, CACNA2D4, KCNN4, BCL3, PCDHA2, ERICH5, CPXCR1, CPNE9, NOL7, ATP6V0A2, SERTAD2, CD276, IRAK3, ACVRL1, CAMK2N1, SLC12A9,
GPA33, METTL13, BRIP1, ZNF561, CCL3L3, SYN1, KRT16, TBC1D26, ADAMTS19, CXCL5, OR52E2, ARHGAP18, TFPI, ACOT4, SYNGAP1, UNC13D, SLC22A3, TCEANC, FUT3, LACRT, PCDH15, LRGUK, ABCG8, CFAP157, RGSL1,
MINDY4, FGF18, NLN, TTR, ATP8B2, JPH2, OMP, FOXI1, BRAF, MOGAT1, PRICKLE1, SLC35G1, PDZK1, MYSM1, ELF2, FSHB, SESN3, RBM14-RBM4, KCNQ4, VSX1, FHIT, MMADHC, KCTD2, PMF1-BGLAP, ITPK1,
PHF2, ARMC2, TMPO, COMMD3-BMI1, PGAM4, GSTA4, KRTAP9-1, HDAC6, LRRC2, DUSP18, FRMPD4, LINS1, TACC1, LCE2D, KRTCAP2, COQ9, CIAPIN1, PDZRN4, TXNDC2, HFE, PFDN4, MIXL1, CKMT2, RIMOC1, LRRTM1,
RNF111, EDC4, CRYBB1, SNX30, PXMP4, PCSK6, POLGARF, DAO, ETS1, PLXNC1, ARHGEF10L, CUL7, STING1, ZIC2, SAMM50, PLA2G4E, EBF2, KRTAP5-2, PRELP, CUL1, SSTR3, RBM3, LASP1NB, MCAM, DCAKD,
TMEM210, ZC3H12C, ZNF892, AGAP3, RABGAP1L, PRDX5, SPINK5, ZNF836, TADA2B, NKX6-1, ZRANB3, INO80D, YTHDC1, AGA-DT, ANKRD33B, ZNF689, TTC21B, TCP11X2, JAM3, SLC66A1, CYP27B1, SYNE4, MTCL3, RAB38, BRMS1L,
PCDHGB1, ZSCAN5B, PHGR1, THBS2, EIF4B, FAM236A, B4GALNT1, MYL6, USP5, MCEMP1, SF3A2, ZSCAN25, ZNF550, ZNF503, CD99, SOAT2, HIP1, NAPEPLD, LCK, DENND6A, PCNP, SUCO, LOC107985101, CYP4F8, ACSF2,
N4BP2L2, PAAF1, NAA40, ZBTB26, PPP1R18, GP1BA, MIEN1, DPF3, RANBP17, ITGAD, PILRB, SEMA6A, MXD1, FAM120C, RGPD5, PCNX2, CARD14, FUT8, KCNE2, SPANXB1, ARIH1, HMGXB3, PRAMEF13, RNF186, GDPD2,
DLL4, NUP155, LRRN4CL, FGF13, TRPM5, KCNQ1, SGCE, AK2, RNF103, CCR2, SLC30A10, SCGB3A2, KCNC1, SELE, GNL3L, PCDHB6, SLX9, OR9A2, CRIP3, FAM43A, ADNP, PLD5, ATP6V0A1, ZFP91, PCGF2,
NDUFV1, PTP4A3, PPP1R21, PRAMEF10, CDH13, ARHGEF18, TMPRSS13, CDRT15, MRPS31, ARHGEF9, GGT5, RPL28, ZNF699, NDUFB6, CDH11, PRR12, SIGLEC14, SIGLEC5, CLDN1, CLDN16, TMEM225, AGXT, PIAS1, FASTKD5, CYP2D7,
CACNB1, ATP6V1B2, RAB19, ASMTL, GPBP1L1, SBK1, ATP6V0C, E4F1, IL17RA, GP2, WFS1, GPR31, VTI1B, NAB1, TXNDC12, CEP128, SLC23A3, CTDSPL2, GPX2, TRPC5, CRLS1, CATSPER4, CNTN5, HMMR, NUDCD2,
TARM1, TIPARP, PEMT, CDK5RAP1, PRKAR2B, CADPS, TCAP, DMRTC1B, PTPRD, FOSL2, SMIM10, ERVW-1, ATP2A1, FAM9B, PLEKHA3, SPEM1, CIMIP2B, TICAM1, FOXG1, TRIM73, TMEM200C, SLC25A43, HSPB2, RBCK1, SLN,
SLC39A13, CENPE, ZNF280A, HNRNPLL, HNRNPAB, MYF6, PIGR, SULT1C3, TPM2, BAAT, ZNFX1, SMCO2, DYRK4, CA2, CLSTN3, RDM1, CSF3R, PNKD, TOMM20, EIF2AK1, ARHGAP32, SHF, CALHM3, CFAP43, ITPKB,
KCNJ8, HSD17B1, KIF20B, KIF13B, NUDT5, CPSF6, RPL32, ZNF136, DDX17, FSTL3, CSHL1, AMIGO1, FAT2, GPR149, PIK3R4, OBP2A, TMEM106B, CABP4, TRAPPC13, SHLD3, EGFLAM, ATRN, PDPK1, LMAN1, CCDC197,
ACBD7, ABHD12, MAGEA11, MPPED1, HOOK3, RTN4RL2, MPLKIP, PRAMEF14, TNMD, ETHE1, PRR30, HTR5A, MAP1LC3B2, RNF216, EEF1AKMT4-ECE2, KANTR, TAMM41, THAP2, OTOP3, KRTAP4-2, OR5M1, TCEAL2, LRRC8B, UQCC2, FGD3,
GLCE, FGF8, NEDD4L, SPATA46, NR4A2, LAMA2, ZDHHC11, ARHGAP28, TTLL3, ADRA2B, TUBB3, BUD13, ACTN2, PHPT1, PRR15L, EBLN1, ESF1, CSPP1, SNX16, FAM110A, ACCS, SACK1D, ALS2, OR5V1, SSTR4,
ZNF22, CLEC20A, CDK8, LZTR1, CYP2C8, ZNF841, ZNF432, SPHKAP, H2AP, PPP3CA, SCYGR10, LRCH4, SH3KBP1, TIAM2, H3C13, GJA8, FBXL12, AFTPH, IL23A, THNSL1, ZNF653, CHRNB1, PSMB1, NKAPL, TXNDC15,
FLYWCH2, KCTD3, TRIM72, M6PR, OR52E4, CYP4Z1, RNASE13, CTRB1, KCNH6, SPATA13, COA1, ENPP7, APOBEC3G, MSRB3, CSTPP1, SLC25A37, CCZ1B, PRICKLE4, TSPO2, AHDC1, KPLCE, SAMD3, TMEM200A, TDG, UQCC6,
GUCA1ANB-GUCA1A, WDR1, LAIR1, HAVCR2, TAS2R7, COLQ, HELLS, REPS1, DPH1, CLEC1A, RNF181, OR52B4, ACTR6, CUEDC1, WDR18, PDE4DIP, PSIP1, PHF14, MAGEA2, H2AC11, IL17B, MED23, CAMK2G, ITGA3, RFPL4B,
SPAG4, SLC6A2, LY75-CD302, OR4F29, OR4F21, OR4F16, DYRK1B, BPNT1, SOX9, IFITM1, ERP27, PDCL, ZNF583, BACE1, CROCC2, HNRNPA1L3, NUCB1, HERC3, LACTBL1, ZNF585A, MAN2B2, NPDC1, ITGA6, NOL12, RTL1,
CPNE6, CKMT1A, CKMT1B, KRT35, PGF, NME1-NME2, CD177, CA9, MYT1L, CCP110, TAF11L12, GYG1, CLINT1, UPRT, PPIF, THBS1, SBNO2, SLC9A2, ARRDC2, OR52B2, JAG1, RAB28, KLF11, MPDU1, TFF3,
LTK, ASAH1, RNF146, MTPN, TBX15, SLC25A30, OR52H1, CLIP3, FAM228A, SPOUT1, PPIAL4D, PPIAL4G, PPIAL4H, CALHM1, ERICH6, ZNF8, GLRA3, GSK3B, RPL13A, CLUH, NUP160, TBC1D9B, LRRN4, DYNLL2, SLC25A44,
PARG, LY6L, DNMT3B, DPPA4, SGPL1, DKKL1, SPAG5, ASIC3, ITGAE, CSNK1G1, RXFP2, CHRM1, ADAM20, TNNT3, CSNK2A2IP, TSG101, SLC17A6, AMT, CFAP20, ZNF652, ZNF28, TMIGD2, SLC25A19, RUNDC3A, FICD,
CCDC122, ASNS, DYNC2LI1, TMEFF2, ZSCAN9, MEFV, MAP7D1, BHMT2, GLMN, MASTL, KRTAP9-8, GPR55, KCNK13, GPR34, HMHB1, DAPK1, LHX1, SOX17, ZFAND5, RUNX2, ITGB5, SERINC3, G6PC3, NDNF, COQ2,
SLC25A24, MEST, GH1, EIF1AX, ACSL4, DUOX2, CNTNAP1, ACO1, SLC9A5, PTPN14, ADIG, HNRNPA1, CBX5, MYL12A, KBTBD11, BTN3A3, SH3BP5, CDX4, TMED10, H2AB2, ENTHD1, BEST2, UBE2U, TTC5, OR4A5,
PLCG2, IL1R2, PRSS57, SURF1, OR13H1, CDADC1, CAMK1G, HOATZ, HSPE1, WNT10A, PSTPIP1, SEC22A, HSPA12B, SLC13A4, TTLL11, HMGN3, PFDN6, OR13C4, EHHADH, NCOA4, SS18, SMIM42, LINGO2, NDFIP2, CYP3A43,
NRROS, KDSR, TESK1, BPIFA1, CASD1, BCL9, IFI16, ZNF708, AGAP5, TGIF2-RAB5IF, DNPEP, RAB31, TRNP1, LETMD1, FRK, NAE1, FCGR2C, SYT3, UTP15, ANKRA2, G3BP1, FGA, TMEM185B, SOX14, TMC1,
TSC22D1, MTFMT, HSPA9, KRTAP21-1, BBS7, STOM, CDCA4, KIF25, ANK3, NMNAT1, SPATA31F3, ZNF627, ALDH3A2, RUMY4, NAT16, LRRC59, COTL1, TDP1, SLC35G5, CLEC1B, TKTL2, ZDHHC20, FGF20, IL6ST, HERC1,
AHCTF1, ATP5ME, OR9Q1, DCAF10, CACNG1, ITM2A, B4GALNT2, LRIG2, SCAND1, ODAD2, FST, DGKI, RFC3, SLC16A6, TTC22, OR4C16, ZNF611, MAGI2, TNIK, SLC5A5, GNG11, STXBP1, ZNF135, CALCA, ANO2,
ADM, PDGFC, WLS, MRPS23, MTRF1L, HSD17B4, SRPRA, GRIK1, LHCGR, CWC15, CC2D1B, PCDHGB4, CANT1, NBPF12, BACE2, DMRT1, BDP1, FCN3, DTX3L, FLNC, GPC2, STAG3, BSX, POPDC2, CLRN3,
CCNB1, PRKCD, DET1, SMIM3, USP34, PSD3, RFTN1, CFAP418, NARS2, SDHAF3, TRAPPC3, TDRD7, CFAP69, SNCG, ZNF438, KLK14, RADIL, PIAS4, CNGA2, KLHL20, ALKBH5, VGLL1, PNMA3, OGT, URI1,
SLC5A8, HINT2, DGKQ, IDUA, CARS2, KANSL1L, SATB1, SLC7A9, ASCC2, GLYCTK, CDK20, SIRT6, ANKRD24, SDC3, SMG6, RPS5, PGLYRP2, GAS2L1, PACC1, KBTBD8, MRPL20, PROC, RNF169, SPDYE11, SPDYE17,
SPDYE12, OR10A3, CPA4, BHMT, OR4F15, DUSP5, CAP1, SLC35G3, SCRT2, SELPLG, SLCO4C1, GDF3, HOXD1, NUP62, SERPINA4, SERPINA5, CNTRL, TAF2, EMC2, TEKT4, CXXC4, ZNF770, MYH2, WNT8B, NLRP3,
TRPV2, APBB1, ZFP1, TRIB1, HLA-DMB, CFDP1, FAM236C, SPATC1, PAFAH1B1, INPP5F, MRPL4, NADSYN1, DHCR7, KRT81, OR14A16, MAP1LC3C, OXER1, FKBP2, MAP2K6, NCR3, ISY1-RAB43, SH3TC1, OR14K1, S100A6, KCNMB3,
TCEANC2, ACTL9, SLC26A9, SASS6, TRMT13, DPEP3, LPIN1, LINC02610, LEPROTL1, ELOVL7, NEDD4, LIPM, TNFRSF1A, CCDC187, PNLIPRP2, GPR152, GPR42, FAM234A, ASMT, EVC2, ZNF888, AACS, PRKCG, OR2T5, MIEF2,
PDE2A, NEUROG3, NANOS1, ADCY8, PDE7B, KDM4E, SLC20A2, NDC1, RGS22, RLN3, RLBP1, MICALL1, SH2D3A, MEDAG, ITGB3BP, HSD11B2, SACK1A, FKBPL, DCUN1D3, ERI2, BIRC5, TRIM31, GREP1, RPS9, GALR2,
IQCF1, KLF7, ZNF654, ALDH6A1, DYNC1I2, CYB561A3, ENTPD5, BBOF1, RAB12, LMAN2, GSG1, FBXO31, IL5RA, ADTRP, VWA3B, NKX1-1, HOXA6, CSRP2, LEMD2, OGA, WDR82, TCEAL9, SDR39U1, TPRX2, AGMO,
PCSK2, SMIM35, SUPT20HL1, HROB, KANSL1, VPS13C, AZIN1, CDCP2, HSD3B1, MMP2, TEX19, SLC26A5, SRSF12, LRATD2, PLEKHG7, ZNF358, IRS1, DNAJC17, ZFYVE19, WNT7B, PTH2, ANAPC10, BRINP2, ZNF267, FNIP1,
LNPK, VWCE, CTPS1, MRPL54, OR2V1, EYA1, TRMT6, RNF135, TBC1D3E, POM121L12, LYL1, SPATA9, LCN9, TPPP2, AHSP, CBFB, MS4A3, HIPK3, SLC5A2, XAGE5, BCL2, TECTB, SEC14L3, NRTN, MMACHC,
SMTNL1, MED29, TMEM107, FGB, SNRPF, LCE3C, TRIB2, MIPEP, OCRL, PCMTD1, RPS6KL1, TMEM278, HTRA2, OR5AP2, OR1G1, GBGT1, DAZ3, KIF14, ZNF341, KDELR2, KHNYN, PABPC3, CXCR1, ANGEL1, DNASE1,
SLX4, ARF6, OR6M1, SUSD1, DDX19A, SLC24A3, MAGI1, AUTS2, MEGF9, EPRS1, AVL9, CFAP95, OR56A1, CDK2, ENTREP1, MICU1, PLA2G12B, PRRX2, SGCZ, DESI2, CD68, XKR7, TUBG2, SEMA3A, POU2F1,
FPGT-TNNI3K, CCNJL, EMP3, TBC1D1, TXNDC8, PER2, TSPO, CCDC92B, ITGB6, KCNMB4, ZC3H6, DUSP2, SSB, LY86, SLC12A8, PLEKHS1, SCAND3, TNFSF13, RGS16, KCNN2, ZNF483, WDR70, ANKRD65, FAM90A7, OR5P2,
GNRH1, RAB5IF, DGAT2L6, MBLAC1, CCDC110, RNASE12, AJM1, SELENOH, JAK2, DKK1, ARHGAP9, PRDX2, RNF139, SBF2, ZBED4, LRRC10, IFT20, FRMD1, IRGQ, CIDEA, PNMA8A, SMARCAL1, ZNF320, GKAP1, PLSCR1

Gene set: ZNF675
zinc finger protein 675.  (NCBI Entrez Gene Database, 171392)
Link: https://ncbi.nlm.nih.gov/gene/171392
